Organism: Homo sapiens
Source: miEAA, miRPathDB Reactome mature

microRNAs (25):
hsa-miR-15b-5p, hsa-miR-301a-3p, hsa-miR-888-3p, hsa-miR-130b-3p, hsa-miR-503-5p, hsa-miR-424-5p, hsa-miR-3666, hsa-miR-3678-3p, hsa-miR-15a-5p, hsa-miR-106a-5p, hsa-miR-195-5p, hsa-miR-34a-5p, hsa-miR-497-5p, hsa-miR-653-5p, hsa-miR-16-5p, hsa-miR-301b-3p, hsa-miR-454-3p, hsa-miR-615-3p, hsa-miR-6716-5p, hsa-miR-4295, hsa-miR-130a-3p, hsa-miR-494-3p, hsa-miR-646, hsa-miR-193a-5p, hsa-miR-99a-5p

microRNA set: Macroautophagy
